Organism: Homo sapiens
Source: Harmonizome dataset JASPAR Predicted Human Transcription Factor Targets 2025
Set type: transcription factor
Association: target gene-transcription factor associations predicted using known transcription factor binding site motifs
Measurement: association by computational motif search

Genes (2500):
H4C15, PRR20E, FTL, H3C7, ASMT, RPS6KA2, H2BC4, CDC42EP5, MYOF, H2AC11, SLC39A13-AS1, ASDURF, AFDN, SUV39H1, DUSP12, ZP4, PPIAL4E, CFHR4, CT45A8, NANOS2, UNC5CL, PGAM4, POU2AF2, KLHL11, XAB2,
PET100, IQCF3, MRPL37, HSD17B4, SLCO1B1, BST2, OR13C5, SPNS1, POLG2, FLG2, OR13C2, PNKD, OR10J1, IL17F, CHAF1B, ALG10B, LOC107987479, TRAF3IP3, KRT9, KRT24, EPX, NOL6, HSD3B2, ZNF260, VEGFD,
SLPI, KEL, RAB43, MMP12, GPN1, RAB33B, CDH17, ELOF1, CARD16, PRAMEF19, PRAMEF18, PCDHB16, ECM1, TTF2, DDX11, CD1E, TCEAL6, REPS1, MBD3L2B, DAAM2-AS1, PLIN3, MVB12A, SMIM20, CCDC8, ECD,
EPHX2, EGFL7, PRAMEF26, PTHLH, S100A5, ZNF256, GDNF, OR4M2B, RGS18, PYCARD, MOGAT3, RNF148, SGK3, DHRS2, OPRPN, RNASE3, KRTAP2-2, PGLYRP3, DPEP2, VPS53, SERPINA2, NLRP2B, SMTN, OR5B12, SESN2,
TTC8, NR0B2, ANGPTL3, HERC3, COX14, ENPP1, SEC61A1, RBM14-RBM4, LY6G6F, LAMA4, UCMA, ABCB5, DCST2, DCST1, CTSK, UBE2Z, ABHD14A, PDE4C, UGT2A3, LY75-CD302, FAT2, ZNF449, PGAP1, SSNA1, KRT26,
CSTA, CYB5D2, ZNF778, ZNF547, PLA2G4D, NDUFB6, KRT5, ZNF75D, B3GNT3, CCR8, NCAPG, FANCF, TRA2A, SOAT2, KRTAP5-11, TMEM272, PUS7L, NRDE2, TMEM196, CALB1, PRDX5, BFSP2, SPRR1B, ZSCAN5C, CLDN12,
OPLAH, PNMA8B, SLFN12, DUSP14, SPINK13, LRRTM3, NANOGP8, PPP1R13L, POLR1G, KRTAP5-7, GLCCI1, KRT28, OR13C9, GAS2, CENPC, OPN4, CTAGE8, CPNE1, DLC1, WDFY4, MAPK7, MPG, POLR2J3, ALDH1A3, OR4S2,
MYCBP2, ERLN, HDDC3, SERPINA9, MRPS18A, STOML2, MRPL30, FAM25G, USP53, MICOS10, RBM39, KCNJ13, TBC1D31, ZNF627, MBD3L4, ACSM2B, ZNF274, OR2T27, LXN, NCBP2L, KRTAP2-3, AHR, TOX4, KRTAP11-1, IRF9,
DPPA2, CD209, SRP72, ZNF615, THOC5, STAMBPL1, AKR1C3, PPP1R3A, TMEM128, ERMP1, TCP11, GJB4, DMAP1, PCDHGC5, DQX1, SLAMF1, ESR2, CA10, RNASE2, SPSB4, FKBP6, PRAMEF12, EPPIN-WFDC6, C1D, SMIM3,
FCGR2B, TINF2, PASD1, KRT2, ANKRD22, COL7A1, TRPM7, BTN3A3, FUT1, FGF21, OPN1MW3, HECA, CLNS1A, CLCF1, TOM1, ANO3, LCE1B, EIF2B5, CYP4Z1, CT45A7, FXR1, MPEG1, OGFR, PXDNL, TMEM267,
GUCA1ANB-GUCA1A, CENPS-CORT, LIN9, TMEM63B, DYTN, OR2M2, BPNT1, KLHL28, NEB, CAMK4, NCR1, BBS10, WFDC11, SMPDL3A, MYL12B, DYNC1I2, RPS4X, PRKCI, POTEB3, LPAR6, BIRC5, DRAM1, GNPDA1, SULT1C4, RHBDL2,
SUGP1, ZNF132, ESRRB, GAD1, MTHFSD, ARHGEF9, MYD88, MAU2, PHYH, COG5, DUS4L-BCAP29, KIF20B, CYP4F3, ATP1B4, H2BK1, MANEAL, RTN4R, GALNT14, ARSJ, SLC9A1, STH, APBA3, GSDMC, HPDL, CAP1,
GIMAP1, GIMAP1-GIMAP5, NAA50, ATP6V1A, LY6G6F-LY6G6D, ARMC7, EIF1B, GLP2R, GSG1L2, FGR, HOXD3, NOL8, LY86, LDLRAD2, LRRC41, TSPAN11, UPK1B, ARAP1, PLPP6, SMIM42, HCAR3, HCAR2, PRR29, ALDH3B1, SPACA5B,
RGL4, CANX, FIBCD1, RUSC1, BRMS1L, MRPL33, PFDN6, HPX, PNMA8A, RBM42, ZNF648, CTSG, MTHFD1, LRRIQ1, IGSF9, VCF1, RAD9A, CD48, SLC39A1, CRIPT, HOOK3, PFDN1, PSORS1C1, AQP4, TRRAP,
ZNF571, PTPN21, CRTAM, SLC16A3, KRT4, PLPPR3, LAMB3, PKMYT1, MCM7, CIMAP1D, PSMA2, MRPL32, RNF220, CATSPERE, APLNR, TELO2, CIDEC, P2RY6, SETD4, DMRTB1, UBR1, TAS2R8, SLC19A3, CACNA1D, ISLR2,
CCER1, OR1L1, NTRK1, PIGU, ZNRF3, VPS33B, TSPO2, EXOSC1, DAPP1, HAP1, FAM111B, SF3B4, ZNF285, TRDMT1, TRARG1, IMP4, UNC13B, LRRC17, WNT5B, SCAP, TBCB, GRHL3, CALM1, CD52, MBL2,
CD63, PDHX, KRT20, FCAMR, SPATA6L, DCAF8L2, WNT3, WNT9B, URB1, SFTPA2, FER, HNRNPA1L3, SLC16A12, TNNT1, PARP16, NLRP10, GPR55, PRKCH, UBE3D, PRR22, GRXCR2, FASN, SLC25A37, TMEM18, PRPF31,
KLHL8, FBLN5, DIRAS3, ASCC1, KLHL9, LRRCC1, ZNF546, PRR23D2, ADRA2A, ACTR3C, AQP7, GPC5, CTAGE1, MS4A1, MAGEA12, DMTF1, CSAG1, RNASE1, CCR5AS, SLC22A1, SLC47A2, BOLA2B, PLEKHD1, MUSK, REM1,
ZSWIM8, VSIG10L, ZXDB, XPO7, FAM110B, SCUBE2, NWD2, AP2B1, GPATCH4, METTL23, PSMG3, RALYL, RAD23A, SELENOP, MICU1, STARD8, SPATA17, PCDHB11, TEX36, GJD3, CD163L1, EDRF1, PLEKHA1, FGL1, SPRR2F,
TAF8, CYP2A13, LY6L, SLC25A21, LEO1, AREG, ARHGEF12, SEC22B, PIR, ANGEL1, LNCOG, SPDYE14, CA14, CABP2, ITM2C, IKBKG, NFKBID, TMPRSS11A, POLGARF, CER1, ADRA1A, KCNMB3, ADH7, COPS2, ILDR1,
HLA-DMB, STRADB, UNC13D, PPIAL4H, RBM34, PPY, SLC48A1, CPNE2, ZNF354A, ZNF213, PLPPR5, LDHAL6B, NDUFS2, DDOST, MUS81, GOLGA1, MIER3, RAB11FIP5, GSG1, TRIM49, RIMS3, NKAIN3, COL17A1, GGACT, CPED1,
LLGL1, IFIT2, ERC2, LTBP4, ATP5F1E, KRTAP10-10, SLC28A2, KRT25, DNAJC13, HPCAL1, UBASH3A, OR14A16, ETNK1, WNT8B, SLC7A13, OR5T1, CCDC27, FOXF2, CCL26, PCDHB1, PPIAL4C, GET1, INTS2, SYT4, SREK1,
LMNB2, CSF1, TSEN2, POLR1D, SUCLG2, SCD, BMP5, PLCXD2, PICALM, ZNF45, CSTB, CD27, VIPR2, FCHSD1, CFAP61, ZBTB3, PRMT5, FGF13, SKAP1, CCND3, ADAM23, TTLL4, ZNF215, TDRD15, DSG4,
SPRR2B, ZNF813, MEP1B, CFAP73, LY6G5C, AMDHD1, JADE3, ADRM1, CBR3, OR6C70, POLR3G, SAA2, VPS35, AQP9, ABCA12, PRR14, TRIM50, NLGN4X, KRTAP13-3, SPINK1, CYP8B1, FAM187A, FKBP8, PEX6, DAPK2,
EVX1, SLC7A11, CYP3A43, MYH7B, ANO9, MANEA, DEFB107B, SP8, PTH2R, GALNT15, ZMYND15, RTTN, CAPRIN1, LRRC18, DEFB104A, IRF2-DT, IRF2, HNF1A, CCL28, WNT5A, PLEKHG2, MAP3K6, OR2T5, BRPF3, FCER1A,
GRAMD1A, MAGEB4, OR10H5, PPIAL4D, LRRC55, THYN1, SRD5A1, NSUN2, AADACL4, TAS2R42, LMOD3, DHRS7B, FAN1, CT45A10, PCDHGA9, PCDHGB5, YWHAQ, RNASE13, EIF2S3B, IRAK4, BANF2, RARA, UBAP1L, SCN1A, OR2T4,
ASB17, TRIM39-RPP21, KRT77, CD46, ORC6, IGF2, ZNF614, SPEF1, OR2B11, DIRAS2, WDR17, CRX, ACAD8, ZNF629, OR51I2, NBPF19, KBTBD2, OR13C4, MT1B, KASH5, KLHL18, DCBLD1, TRIM6-TRIM34, ARHGEF16, OR1L4,
MINAR1, TP53BP2, PROSER1, PPIAL4G, CTSS, ADAM29, UGT2B15, BCAS2, POLR1A, CYP2S1, PSMB5, OXR1, CAMKK1, OR9G9, GRIK5, SSR3, KERA, GSTK1, ZNF112, OR2D2, RNF43, FAM236C, HBD, NLRP4, KRTAP10-12,
IL12B, DNAJC12, SOCS4, SLC40A1, CAPZA3, PLCZ1, ZNF354B, GRAP2, PTRH2, GLI1, IGSF8, IL13RA1, TMEM225, SERPINB6, IL17RC, RHOH, SPOCK3, PPID, KYAT1, ATP6V0C, SLC33A1, NACAD, DMKN, CLDN19, TARS2,
PCDHGA11, CCIN, ARMCX5-GPRASP2, PPAN-P2RY11, KRTAP10-11, RGPD5, TPM3, DLST, SLC23A1, PIGBOS1, PRSS56, ASB15, RXRA, JAGN1, LYSMD4, MIER2, GPR108, BAIAP2, UROC1, VGLL1, EIF2S1, ATP6V1D, RASL12, MMS22L, KBTBD13,
NPY4R2, ANKRD40, OR8D4, CFAP141, UBXN6, TRMT10B, DHDH, MID1IP1, ZNF292, ABLIM1, CCDC32, IQGAP2, CHRNE, LDHD, BPIFA3, PDE8A, BDP1, ZKSCAN5, USPL1, PLOD2, OXGR1, ID3, NEK7, PDPK1, SGCA,
TOP2A, TBATA, SRL, DRC8, GPR132, SPATA31F3, NDUFV2, IFNK, TRIM51, TONSL, INTS10, TRMO, RNF7, PINLYP, SPDYE2B, SPDYE1, SPDYE2, SOHLH1, TNFSF13, CARD8, SHCBP1, TSPAN19, USP21, CYREN, KANSL1,
FRMD1, DCTN4, SCIMP, TUBB6, MCM6, BRWD1, IYD, XKRX, SPINK5, COL3A1, DEGS2, PTGIR, PRELID1, RAB24, CCDC167, RPEL1, USP9Y, NKRF, CAV3, CREBZF, CCDC184, SPC24, DAPK3, NFKBIL1, BYSL,
CNGA3, CLCN7, LGALS7B, KRTAP19-2, HEATR4, PLET1, PCDHGC3, ITM2B, FGFR2, DISC1, RTN4, TRAT1, CLEC3A, SIRT2, FERMT1, HOMER2, TNN, GAL3ST3, RCE1, CALML4, SSU72L3, KCNJ16, GOLT1A, SYTL4, ZSCAN22,
ZNG1B, OR52E2, OR2W1, COL10A1, ZMYND12, HEMGN, CCDC192, SGO1, ITSN1, MTERF2, GARS1, RTCB, ETHE1, SOAT1, COPB2, MIPEP, ATPAF1, CCT3, MMP24, SPON1, VPS25, CFAP100, CCDC88C, SMC1B, FXYD6-FXYD2,
RIPK2, ZNF446, DRAP1, VTCN1, HDAC6, ZNF470, SYT12, DOHH, ACAN, OR4C11, ADSL, DDIT4, MAFK, EVPLL, KCNK4, COMMD3-BMI1, ACD, ARSA, TYW1B, ERI2, DORIP1, SH3BP1, REEP3, FBLN7, AMY1C,
SNX24, HOXC12, RAB31, FOXA3, EXOC1L, CD8B, GTF3A, LGMN, ARF1, NPHS1, TMSB15C, ZPR1, USP43, SNRPA, FBXW2, FAM90A26, LDB2, BLZF1, CACNA2D4, MPC2, LRRC27, STK32C, FAM240C, CNTNAP4, CNKSR3,
S100A8, MBNL2, PLPPR2, IGHMBP2, MRPL21, MCCD1, ENPP7, MNDA, SLC6A16, USP40, PRSS2, OR14L1, FEM1C, OVCH2, OR6K6, OR6B2, CPB1, MGLL, MTNR1B, SAPCD2, FCGR2C, OOSP4B, SEPSECS, BBS12, ENTREP1,
PCDHA12, SLC1A7, PPARD, FAHD2A, H2AX, CHD9NB, NIPAL1, LCN2, RHOD, VTA1, OXA1L, PMPCB, PCSK2, ETFA, EXT2, C1QTNF3, ZNF117, SCN9A, ERV3-1, BNIP1, NSMCE2, SYT14, PRR9, ACOD1, OR4D1,
METTL18, REXO2, ERMAP, PI4K2B, SERPINB11, SLAMF8, SLC4A4, MAGOHB, LCE7A, MYH10, LYPD5, ZNF283, RPAP1, LRRTM2, LTBP3, PPIL2, C1QTNF1, LTC4S, CUTA, TRIM77, OR2I1, AMN1, LHFPL2, CETN3, CRYZL1,
IDS, TM7SF3, FOLH1, LPIN1, OR6M1, KRT12, DHX35, OLFML2A, CCL27, HNRNPCL4, KRTAP26-1, OR5M3, ACER1, GPR141, ACYP2, MEFV, NDUFB9, TATDN1, XPNPEP2, SPDYE3, FUT7, XRCC4, NPEPPS, LIN28B, ATAT1,
KRTAP5-3, LYZ, RAB9B, APH1B, UGT2B17, PRR32, HMMR, ANG, AMT, ZSCAN5B, NKD2, COMT, ZNF658, CNPY2, SLC1A3, RPS14, SLC22A25, CACNB4, OR11G2, DKK2, DUSP13B, PRPF4, CDC26, CDC14C, TNNI3,
UPK2, PJA1, LUZP2, MDH1, CPAMD8, SLC35A2, N4BP2L2, DNAJC3, KRTAP9-1, ZNRF4, CHGA, GNAI2, GBP4, SMC3, DCUN1D5, SCN1B, SPACA7, SENP2, GSTM5, CIDEA, CDK11A, NDC1, FAM222B, ERAL1, FAM110A,
OR5AK2, GRK6, HIPK1, TMEM176B, NIM1K, ABL2, PDCD4, SSU72L2, FGF17, NEFL, ZNF653, DZIP1L, CNTD1, COA3, ZNF124, STK17A, LCE6A, GLMN, STX16, HSD17B11, TAS1R1, RILPL2, POU5F1, CAPN11, TUBGCP6,
MYH2, UBXN11, OR5H1, IQCJ-SCHIP1, DERL1, MEGF8, RARS2, NCKAP5L, FCN1, H1-8, TSBP1, DPRX, KDM3A, MRPS24, OR51F1, KIF22, ELSPBP1, PTRH1, IL1A, VSTM2B, GNL3L, GRID2, GLMP, TTR, CARD18,
MIURF, CYP2A7, ZBED2, CSK, PCDHA7, RGSL1, GDF15, NMS, CREB3L2, AKR1D1, DDX18, HOXB8, GIMAP4, OR5H14, PABPN1L, POLK, CFAP57, ATP6V0E2, CCDC77, KDM5A, FAM204A, PTF1A, DEF6, OR13C8, LRRN1,
ENTPD1, TSPAN32, DGKD, CCDC39, RPL39L, OR2AJ1, GTPBP6, NPLOC4, PM20D1, PGPEP1L, KLRK1, DBR1, ZNF529, PGCKA1, YTHDC2, TGFB2, CAPN6, ADCY6, DMRTC1B, NAT14, DCAF16, TFPT, ATP8B4, APOC3, TBX3,
PLPP7, PROX2, EHF, COG7, TMEM50A, RSRP1, MS4A4A, KRTAP5-2, KLK13, GPR17, NUP160, TMC2, PNKP, RSL24D1, NFRKB, PROKR2, MYOM2, RASGRF1, KCNH8, LRRC69, PHOSPHO2, KLHL23, CFAP210, HDAC2, SAA4,
RAB5IF, DERL3, USP50, RNASE4, ENTHD1, KRT6A, RIC1, ETDC, ARHGEF5, ZNF646, ZNF668, KMT2A, PRKD2, MED12L, USP6, DCTPP1, RAMACL, TIRAP, NR1H3, AGAP6, NUP93, ADCY10, PIGB, CDC42EP2, SPICE1,
GOT1L1, SCFD2, STX8, IGFL4, CFAP52, PDE6A, SPATA22, STXBP5L, CYRIB, FAM221B, CALN1, ZNF507, NANOS3, DEFB116, MYCBPAP, IZUMO1, ZNF880, ZC3HC1, SERINC2, LOC102724023, CHMP4B, ANAPC10, ACTN2, OCM, EFCAB12,
PGK2, ABCA6, CNTN1, NR6A1, LEFTY2, SFXN5, TBC1D7, RBP4, PATE1, APOA1, TMEM167A, RAB37, RO60, SPMIP11, PSPN, STAT3, SMOX, UQCRH, NEDD4, FNDC3B, HAS2, CXCR1, HNRNPA1L2, DNASE2B, SSU72L1,
SSU72L4, PGLYRP4, OR2AG2, POLR2I, RIBC1, SH3TC1, TREML1, KRTAP13-2, PRPF38B, LCP2, FHL2, MMACHC, CCDC163, CLCN1, H2AC1, MAF1, GPR174, SAPCD1, ADA2, FKBP1C, MPP3, ZNF683, NUDT22, VPS13C, FMNL2,
HACL2, TMEM100, RAB36, LCE4A, OR51B2, TSSK2, NKX3-2, NOTCH2, SLC4A5, PUF60, CENPL, RASSF4, CNTNAP5, CNOT7, LRRC74A, SAP25, UPK3A, TRIM41, MYMK, LCE1F, TRAM2, KY, GJA3, SLC1A5, FABP4,
SELPLG, HAO2, GSTA3, AZGP1, H2BC1, PPIAP39, CHRNB1, FGF14, PRPF6, SLC6A17, TUBA3E, GARIN5B, TLR7, PKN2, FPR1, GRAP, EFNA5, ARIH2, ATXN7L2, PTGDR2, SPRTN, DEFB128, MRPS35, INPP1, TCP11X2,
STAM2, SLC25A18, COQ3, ZNF320, KRTAP10-7, GREM1, CCDC121, CEP162, SRSF11, LRRC40, GBP2, MBD4, SPANXA1, SPANXD, OR51Q1, OMD, TERF2, MIDEAS, PDE8B, NAT8, RAB40A, OR5V1, NLRP9, SLC6A12, FBXO38,
TAX1BP1, CNTNAP2, COPE, CSPG5, PCDHGB4, ZDHHC1, MST1R, H2AC14, SEC22A, CAV1, UCN2, AGL, GLRX2, IFNA6, PYDC1, DIDO1, CEL, ITIH6, FLAD1, DDX28, PARD3, ASB10, PF4V1, TBC1D21, SLFN12L,
OR8D1, DLL1, DNAH8, TREML2, PPARGC1A, DDAH2, ALDH16A1, ALPG, DAPK1, ZDHHC16, ZSCAN10, SLC12A5, FCRLB, PAQR6, ANGPT2, PRKAG3, TP63, COL6A6, CRTAC1, CCDC89, PAX4, UBL7, PTPN22, MTHFR, BMF,
CSTPP1, TNIP2, CASP1, TRIM74, MAPDA, RRP9, KIRREL1, SPANXN5, G3BP1, TSTD1, PSMA1, PDE3B, RAB44, B9D1, HLTF, PKD2L2, ZNF251, IL7R, SMTNL2, COASY, DEFB125, KLHL7, OR6P1, EPPIN, SLC38A1,
BNIP2, CYB561A3, TRIM49D2, CBX3, HNRNPA2B1, RBM33-DT, RNF215, MYNN, INAFM1, LCE2B, BOK, DNAJC7, CFAP58, USP19, TMEM130, SGCE, FSBP, CTDSPL2, SMIM18, CNGA1, ATP6V1G3, FKBP14, ATP1A4, VNN1, OR4M1,
VPS13B, FBXO4, ERP44, PNOC, FBXW10B, HTATSF1, CDKN2B, GOLGA3, IL1R2, CREB3L1, COX7B, GARIN1A, HPS1, RAB40AL, PSMB9, ZFHX4, PPP1R9B, RACGAP1, LRTM3, PIH1D1, FCF1, AREL1, ZDHHC8, PCTP, TRAK2,
ACTL7A, CCT8, ALKBH5, LRRC39, CLEC2A, PCDHB14, PADI6, ZNF407, TASP1, CLEC4E, CMKLR2, NACA2, KRTAP12-3, NPIPB13, CCDC14, EFHD1, CTNNA3, SEMG1, SLC39A11, EFNA4, EFNA4-EFNA3, NCKAP1L, PPIAL4A, TSR2, HTR1A,
SCN2B, CARD9, BEND2, CFAP53, PCDHB7, TRAM1L1, CD84, CREBL2, ADRB1, IZUMO4, SLC4A1AP, SLC38A8, MOGAT2, BRIP1, TMPRSS4, IBSP, NUTM2D, ATP10A, TMEM156, TBP, SLC2A7, CC2D2A, ALKBH1, SLIRP, SEMA6D,
IL1RN, VASH1, ARTN, HJV, LY6G6C, SNCAIP, DHX34, TCEAL5, HSD17B3, IL2RA, NGRN, SPRY3, PRPSAP2, LGALS9C, GPHRA, CTSC, SIX1, TAS2R43, ABCC5, COCH, FGFR4, GRM4, ATXN3L, POLM, OCLN,
OPA3, OR12D3, HADHA, ZNF229, PLCB1, FBF1, BPI, TRMT10A, RGPD1, SLC13A2, TTC23L, CHRNA1, RSL1D1, DES, CRELD2, ASTL, PYHIN1, PRSS23, ABCC12, FAM236B, ANKRD2, CAVIN2, FHIT, PLAAT1, KRTAP17-1,
HNRNPC, P2RY1, POFUT3, AP3S2, C5AR2, CLHC1, RNF181, ZNF875, CDHR4, GPR162, KIAA0825, ZNF551, SLF1, MDN1, SERPINA10, FRMD7, NPRL3, GPX7, CEP83, GKN1, OR10S1, SMU1, ERCC6L, NXPH3, CCNB1IP1,
PRPH2, SMCP, MRPL58, KCNE4, HSFX3, PARP8, PRAMEF17, LAIR1, RAP1A, ZNF382, PIPOX, TIGD1, PSMA7, ASCL4, OR6K2, ZNF205, XAGE1A, EEIG2, SMIM10L2B, NCOA3, CTSH, BBLN, MAGEB17, REG4, ANAPC15,
TTC9, TMEM232, SLC60A1, OR5W2, RBM44, DMWD, SYK, ZNF765, ARPP21, ADO, PCDHB12, GATAD2A, CHRM5, PARS2, CTSL, GCM1, CNIH1, ANAPC2, KCNJ5, BUB3, HBEGF, PANX3, CLIC2, PRRC2C, PMF1-BGLAP,
LDLR, SHBG, ZNF443, FMC1-LUC7L2, FSIP1, KCNK16, GAP43, RARB, PTCHD4, GZMB, SPRY2, GHITM, M6PR, ODF1, KCNK2, PPIG, FDCSP, LRRC61, SYCE1L, H3-3A, DSPP, NUDT7, NHLRC3, ZRANB2, ZNF224,
NKIRAS1, PRNP, PRELID3B, MAP3K20, SLC20A2, RIOK3, CROT, PARP14, RAP1B, ATP6V0D2, WDR33, GYPE, CD40LG, KRTAP4-2, ARK2N, RTP4, TCEAL4, GALNT18, CTAGE15, PCDHGA12, OR8H1, GUCA1B, NCBP2, NCBP2AS2, TGM6,
FAM237A, PRAMEF4, RHAG, TARP, COL6A5, CDRT15, NKAPL, NAB1, TSEN15, TSPAN8, PUS10, EPGN, STEEP1, ABRAXAS1, KLHL40, WFDC2, GPHB5, ZKSCAN8, DDX51, LYVE1, WDCP, TUBG1, AK4, NME9, NOL4,
RDM1, SPCS3, KLHL15, PLD4, HRNR, PDE6H, TMEM234, HSPA8, TMED5, CCDC18, IRF1, ANKMY2, PAX3, GTF2H1, WSCD2, FBXO16, LRRC8C, ZNF518B, SRPX, CCL15, CLPSL2, GLRA2, USB1, CFH, TIMD4,
TMEM38B, MYO16, SFI1, CFHR3, KLHDC8B, POU6F2, RBL2, FERRY3, PLGLB2, CLCA4, PYROXD1, SLC31A1, GXYLT2, NAMPT, PPDPFL, TMT1B, ZC2HC1C, CAVIN4, GABRA5, ZNF329, GLRA3, ZNF235, MFAP2, FAM240B, NR3C1,
SUB1, OR4K5, ZEB1, NRAS, KRTAP19-8, OR2L5, RNASE9, SLC43A3, CCDC38, NR2F1, RFX6, TPM4, SHQ1, LRAT, NUBP2, OR12D1, MYO15B, TBC1D3I, APOE, ZNF518A, NTS, CMC4, KRTAP21-1, OR52M1, USP17L29,
DDTL, XIRP2, MAGEB1, MSI2, HEATR3, BNIP3L, MREG, AKAP17A, PTCD3, DMXL1, ZDHHC18, METAP2, ZNF541, F9, FMO4, ADH5, MPP2, IL36R, NT5C1B-RDH14, TAAR1, TPH2, SLC25A26, SYNPR, HYKK, PSMC4,
RAPGEF4, GMNC, CCDC50, FGG, MGST1, NIPSNAP3A, PSMG1, GPIHBP1, RENBP, MYOC, FAR1, MAGEB6B, RAET1E, POTEI, POTEG, POTEC, CACNG3, CEP128, MS4A6A, IL31, GABARAPL1, VSTM2A, KCNG4, KCNE1, ZNF280C,
PHACTR1, BCAP29, LRIF1, UXT, STEAP4, KLHL10, ABHD16B, ADAMTS3, ZP2, CCDC142, CNGA4, FHIP1B, SLAMF9, RBM23, CENPT, ILDR2, MAEL, RGS1, TRPC4AP, GPR161, GGT6, ZBTB47, SYNE4, TSLP, KANSL3,
FER1L5, PHF19, CEND1, XBP1, VWA7, MKX, ALPP, SLC52A3, SAMD4A, SIGLEC14, CC2D2B, TBX20, ZNF419, DNAJB11, BIRC7, PSKH1, GABRG1, ZDHHC20, CCDC158, HRH2, MCMBP, SEC23IP, PSG8, AP1M2, ROBO3,
EEF1AKMT1, DDX5, RHOBTB2, CENPP, SCAND3, PAIP1, GUF1, PMP2, CXCR6, TMEM102, LIMS3, EOGT, KIR2DS2, TMEM101, NUDT6, SEPTIN3, CHRNA10, CYP4F8, SEMA6A, GCFC2, PDCL3, CNDP1, PGAM2, PRKCSH, JSRP1,
LRRC43, ICAM4, PEA15, PRR23A, S100P, ECH1, PRR23C, MINDY4, CLEC18C, ACTL10, HBG1, ZKSCAN4, PPIL4, PSG5, KLHL2, ACCS, LVRN, SLCO2B1, TBCC, RFPL4AL1, OR3A3, TUBB4B, RMDN1, CPNE3, TBX22,
SPOUT1, SALL2, PMM1, CLEC18A, ACTBL2, FCGR3B, TGFBRAP1, MTMR6, IBTK, TARBP1, MTMR12, SSR1, CALHM2, CUEDC2, LACTB, KRTAP12-1, SSU72L5, ALKBH8, SLC25A20, DOK7, PPP2R1B, SENP3, SCN2A, SLC22A8, MROH9,
RPUSD3, CCPG1, TMEM47, PIERCE2, GTPBP3, ANO8, BTBD9, DLGAP5, RGS8, COL4A1, ALOX5, YIPF7, MCUB, CROCC2, PRDM8, GALR3, ASF1B, PRND, MFAP4, DPH1, NFU1, VPS13A, IL11RA, PLA2G4C, ITPRIPL2,
TTLL6, TNS1, FGFBP3, EMP1, GHRH, ITGB3BP, LAGE3, MEOX2, FNDC5, ANKS6, TNFRSF18, DCUN1D3, TMEM252, PARP1, EML3, CT47A4, CT47A3, CT47A2, CT47A1, CT47A9, CT47A8, CT47A6, CT47A5, TUBGCP4, CT47A12,
CT47A11, CT47A10, ZDHHC21, EXOC3L4, KLF10, ATP13A3, CA8, RAB42, ZBED6, ZBTB43, ZC3H11A, ZNF417, MRPL53, XG, LACTBL1, CPT2, MAP3K7, ANKIB1, CLIC6, ZNHIT2, PDCD1, TTC16, RPL39, CHMP4C, DENND2A,
TBC1D5, DDX25, PUS3, DFFA, ZBTB39, PGM2, GNRHR, PLAG1, ST7L, ABHD17C, TUBD1, BSPH1, KCTD11, CDH9, RIMOC1, GON4L, RNF39, OR8G5, KIR2DS4, PSG11, SLC49A3, SV2B, MRPS22, PHETA2, ZNF773,
MYL12A, ADCK5, MS4A5, SOS1, CAPN10, PRAC2, NTN5, FPGS, RASA2, FGD2, ASTN1, LY6S-AS1, CYP11A1, CAPN8, DMTN, DEFB131A, THOC6, ADORA2A, SRBD1, RGS19, OPRL1, SFTA2, GRB14, NME7, PLCB2,
CEP104, ELOVL3, WDR86, RNF175, DPYSL5, AP2M1, OR5H15, CACYBP, CALCA, B4GALT1, MRPL9, RAMP1, GSTM1, DEFB127, AGPS, NFE2L2, SGPP2, MED20, PTMA, MRPL4, CDK3, ADAMTS12, DUS4L, FAM90A10, FAM90A19,
IFT88, SYCN, KBTBD12, ITGA2B, ABCA13, MMP1, KIAA0513, ZNF800, GLIPR1, FMN2, SSR2, SPEGNB, CCDC154, IFNL2, TTC39C, ZWILCH, ETF1, MARCHF1, ZC3H8, NUP155, PIN4, IFT27, XYLB, H2AB2, SCRN2,
TCHH, AGAP4, FRRS1, FABP1, SSU72L6, CLEC4A, EHMT1, GPR61, POLR2H, TSC1, CDK5R1, TEX44, HSD17B14, HSH2D, CASQ1, KNCN, GREB1, GRM2, VCPIP1, FCSK, PDSS2, ASGR1, SLC7A9, DEK, TMEM92,
MXD4, CCDC28A, CXCL3, KRTAP13-1, PRLR, ABHD11, ERCC5, GPR151, TRHR, RIPOR3, BTBD2, SSBP3, RRAD, CYP19A1, PPCS, MRPL40, TACR2, SAP30, PYURF, PIGY, POU2AF3, CIMIP4, POU2AF1, GSTA1, GMEB1,
CTAGE9, CTAGE6, CEACAM7, MRGPRG, OBP2B, ZNF749, KCNG2, MON1A, TMEM115, CHST2, ZNF12, TNMD, FOXM1, TULP3, AMBP, LRRC49, HOXC6, PKNOX2, TBC1D9, AEBP1, HPGD, ZKSCAN2, WAS, MDFI, HKDC1,
STPG3, ANKRD62, DDI1, APOBEC3D, TMEM53, MTMR9, PKD1, CKMT2, ABRACL, SLC28A3, CDH5, KDM3B, RIIAD1, CNOT4, MID2, HSFX4, SLC39A2, SERTAD1, TYW5, ZNF195, ASB11, PCDHGA10, EXOC7, TMEM72, RNPC3,
TREX1, NISCH, ATP1B2, SPACA9, CDV3, PRR36, NIT1, PFDN2, HSBP1, UBE2E3, FSD1L, HOXA1, RYR1, SGIP1, ARFGAP2, FIZ1, EXOC8, FMOD, JMJD1C, TLE2, COMMD3, ZNF587B, CYP27B1, LCN10, CEBPE,
MRGPRX1, NUDT11, GAN, TPPP2, DNAJC18, CCL11, NPRL2, ACSM3, ADH1C, PRSS50, CD300LB, AP2A2, CSH2, CSH1, TROAP, OR5AU1, SLC26A3, IFFO2, SCARF2, ZDHHC5, MOCS3, KISS1, NPC1L1, MRFAP1L2, PSG3,
EPHA10, MYOCD, RNGTT, LCN9, KLK5, LIMK1, KCNK18, DHPS, GPR143, IL33R, IL18R1, ORC3, TMEM192, SHROOM2, RGS7, HTRA3, OR14C36, OR8G1, MUC17, PLA2G10, NCF1, ATG2B, ZNF22, GTF2E1, PGRMC1,
TPD52L3, IFI27L2, GTPBP4, ZNF791, PRSS48, YIPF4, TULP1, TMEM106A, PACSIN2, GLP1R, SLC29A3, PBOV1, KLC1, DCAF8, ARMH3, TATDN3, EFCC1, PSRC1, FOXR2, RPS15, SLC36A3, GDPD3, SLC35F4, PRKD1, SYNPO,
PRSS58, AKR7L, YTHDF3, LRRC15, CYP2A6, CD6, SLC19A1, VEGFA, SLC12A3, PIK3IP1, PTPRZ1, DLX1, LEP, MAGEA8, DHX38, HOXC5, OR10A6, HMCN1, OR2M7, CCL18, SEC24B, UBXN10, OR8J3, SMIM44, ZNF557,
MBD3L3, ARID4B, CYP4F2, IL24, BAIAP3, CT83, SCIN, CCT6A, TPRG1L, PSPH, ZC3H11C, MC2R, BDKRB1, KIR2DL4, OR2T33, NMBR, SLFNL1, ANKRD13C, ARSI, ZNF180, EEF1A2, KAZN, SLC9C1, SCN3A, CCDC85A,
CDC5L, TANC1, PLA2G12B, DNAJC5, LIPI, ALOX12, RNF11, TNFSF11, ACOT7, TIFAB, TXK, TRIM16, HADH, H2BC11, AGR2, MEGF10, WARS1, LSAMP, OR5T3, MARCHF2, SLC2A4, XTBD1, RAB11FIP4, CCDC86, ZNF25,
PCDHGA6, HIPK3, NDST4, NELL1, UBE2D4, URGCP, RBM15, SMARCA2, DENND4A, RFTN2, MICAL3, CATSPER2, ACMSD, TMEM218, HYLS1, PCMTD2, PMFBP1, MTCL3, PTPRA, HAPLN3, TMEM208, EXOC6, RAPGEFL1, ATG5, MAP6,
GABRR3, HUNK, AP1G1, SOD2, TAS1R2, FXYD7, RNF214, TSHB, OR13C3, EPB41, RASSF6, HEATR1, GALNTL6, AKR1E2, DEFB132, TMEM184B, UGGT2, CXCL12, TRIM68, SLC27A2, FST, TLR4, MED12, TMEM242, PPP1R2B

Set: ZBTB26
zinc finger and BTB domain containing 26.  (NCBI Entrez Gene Database, 57684)
Link: https://ncbi.nlm.nih.gov/gene/57684
